microRNA set: ZNF81
Species: Homo sapiens
Database: miEAA, miRTarBase mature

microRNAs (21):
hsa-miR-3136-3p, hsa-miR-548f-3p, hsa-miR-548x-3p, hsa-miR-548ar-3p, hsa-miR-6884-5p, hsa-miR-548am-3p, hsa-miR-26b-5p, hsa-miR-548a-3p, hsa-miR-2467-5p, hsa-miR-7155-3p, hsa-miR-548az-3p, hsa-miR-548aq-3p, hsa-miR-548ah-3p, hsa-miR-548j-3p, hsa-miR-548aj-3p, hsa-miR-3975, hsa-miR-4649-3p, hsa-miR-548ae-3p, hsa-miR-485-5p, hsa-miR-548e-3p, hsa-miR-3188
